Organism: Canis lupus familiaris
Source: Gene Ontology annotations
Aspect: biological process
Evidence codes: IEA electronic annotation

Genes annotated directly: involved in, IEA (4):
SEMA3F PLXNA4 NRP2 PLXNA3

GO term: facial nerve structural organization
The process that contributes to the act of creating the structural organization of the facial nerve. This process pertains to the physical shaping of a rudimentary structure. This sensory and motor nerve supplies the muscles of facial expression and the expression and taste at the anterior two-thirds of the tongue. The principal branches are the superficial ophthalmic, buccal, palatine and hyomandibular. The main trunk synapses within pterygopalatine ganglion in the parotid gland and this ganglion then gives of nerve branches which supply the lacrimal gland and the mucous secreting glands of the nasal and oral cavities.
Identifier: GO:0021612
Synonyms: facial nerve structural organisation
Parent terms: is a cranial nerve structural organization; part of facial nerve morphogenesis
